Breast_Gwinn04_5genes
Homo sapiens, GeneSigDB

Table 1: Genes altered following oxythioquinox exposure. Table represents data mined from HuGeneFL microarrays (Affymetrix). All genes selected have a signal log ratio of ñ 0.6 unless otherwise noted. Representative genes for each group were selected based on their function and are shown here. Genes decreased in three or more strains (n = 23)

Tissue: Breast
Study organism: Human
Platform: affy_HuGeneFL
Source paper: PMID 15387888, Table1b1

Genes (5):
MAT2A UQCRC2 ETV4 JUND MAP2K1
